Structure: cerebellum lateral part
Species: Mus musculus
Database: Alliance of Genome Resources curated wild-type expression
Identifier: EMAPA:25083
Parent terms: part of cerebellum
Child terms with annotated genes: cerebellum lateral part mantle layer (4); cerebellum lateral part marginal layer (2); cerebellum lateral part ventricular layer (2)
Aspect: anatomical structure

Genes expressed here (1):
- Foxp4 (forkhead box P4): (TS21, immunohistochemistry) PMID:20951773

Further genes annotated to more specific terms (6):
- Sod2 (superoxide dismutase 2, mitochondrial)
- Grin1 (glutamate receptor, ionotropic, NMDA1 (zeta 1))
- Grin2b (glutamate receptor, ionotropic, NMDA2B (epsilon 2))
- Slitrk5 (SLIT and NTRK-like family, member 5)
- Wls (wntless WNT ligand secretion mediator)
- Grin2d (glutamate receptor, ionotropic, NMDA2D (epsilon 4))
